endoplasmic reticulum mannose trimming
Mus musculus, Gene Ontology annotations

Any protein alpha-1,2-demannosylation that takes place in the endoplasmic reticulum quality control compartment (ERQC).

Identifier: GO:1904380
Synonyms: ER mannose trimming; ER protein alpha-1,2-demannosylation; protein alpha-1,2-demannosylation in endoplasmic reticulum; protein alpha-1,2-demannosylation in endoplasmic reticulum quality control compartment; protein alpha-1,2-demannosylation in ER; protein alpha-1,2-demannosylation in ER quality control compartment
Parent terms: is a protein alpha-1,2-demannosylation
Aspect: biological process
Evidence codes: IDA direct assay; IEA electronic annotation; IMP mutant phenotype; ISO sequence orthology

Genes annotated directly (4):
- Edem1 (ER degradation enhancer, mannosidase alpha-like 1): involved in, IMP PMID:20065073; IEA; ISO
- Edem2 (ER degradation enhancer, mannosidase alpha-like 2): involved in, IEA; ISO
- Edem3 (ER degradation enhancer, mannosidase alpha-like 3): involved in, IDA (part of ERAD pathway) PMID:16431915; IEA; ISO
- Man1b1 (mannosidase, alpha, class 1B, member 1): involved in, IEA; ISO
